paranodal junction
Homo sapiens, Harmonizome dataset COMPARTMENTS Text-mining Protein Localization Evidence Scores

A highly specialized cell-cell junction found in vertebrates, which forms between a neuron and a glial cell, and has structural similarity to Drosophila septate junctions. It flanks the node of Ranvier in myelinated nerve and electrically isolates the myelinated from unmyelinated nerve segments and physically separates the voltage-gated sodium channels at the node from the cluster of potassium channels underneath the myelin sheath. (Gene Ontology, GO_0033010)

Set type: cellular component
Association: protein-cellular component associations from automated text-mining of biomedical literature
Measurement: association by text-mining

Genes (43):
CNTNAP1 NFASC GAL3ST1 KCNA2 MARCHF7 GLDN ANK3 SPTBN4 CKAP4 AIPL1 GJC2 ADAM22 SH3GL1 NRCAM CNTN2 KCNA1 PTPRB ADD2 GUCY2D SEPTIN2 EPB41L2 KCNAB2 SPTBN1 MAG CEP290
NTN1 PTPRZ1 ANK2 SPTAN1 RTN4R RPE65 RDX PLP1 PMP22 RTN4 MSN SCN8A NF2 EZR MOG ARSA MBP HMGA2
